Organism: Bos taurus
Source: Gene Ontology annotations
Aspect: biological process
Evidence codes: IEA electronic annotation

Genes annotated directly (1):
- ABCA5 (ATP binding cassette subfamily A member 5): involved in, IEA

GO term: positive regulation of reverse cholesterol transport
Any process that activates or increases the frequency, rate or extent of reverse cholesterol transport.
Identifier: GO:1903064
Synonyms: up regulation of reverse cholesterol transport; up-regulation of reverse cholesterol transport; upregulation of reverse cholesterol transport
Parent terms: is a positive regulation of cholesterol transport; is a regulation of reverse cholesterol transport
Regulates: positively regulates reverse cholesterol transport
